# Metabolic diseases

Organism: Homo sapiens
Source: miEAA, MNDR precursor

microRNAs (18):
hsa-mir-1180 hsa-mir-1236 hsa-mir-1247 hsa-mir-1287 hsa-mir-511 hsa-mir-545 hsa-mir-582 hsa-mir-589 hsa-mir-600 hsa-mir-611 hsa-mir-619 hsa-mir-627 hsa-mir-635 hsa-mir-641 hsa-mir-654 hsa-mir-662 hsa-mir-769 hsa-mir-935
